RAB10
Homo sapiens, Harmonizome dataset MSigDB Cancer Gene Co-expression Modules

RAB10, member RAS oncogene family. RAB10 belongs to the RAS (see HRAS; MIM 190020) superfamily of small GTPases. RAB proteins localize to exocytic and endocytic compartments and regulate intracellular vesicle trafficking (Bao et al., 1998 [PubMed 9918381]).[supplied by OMIM, Mar 2009] (NCBI Entrez Gene Database, 10890)

Link: http://www.broadinstitute.org/gsea/msigdb/cards/GCM_RAB10
Set type: co-expressed gene
Association: gene-gene associations by co-expression of genes across collections of microarray samples
Measurement: gene expression by microarray or RNA-seq

Genes (176):
SAP130, RNF13, TMEM245, ZNF133, TOB2, YTHDF3, ZNF770, CPLANE1, KANSL3, UBA2, USP19, URI1, MKLN1, MPC1, CDC50A, GTPBP3, LOC652276, DCUN1D4, CDK2AP1, HIPK1, UBR5, POGK, CFAP97, TBCK, FAM156A,
MAEA, SNX5, GPR153, SOCS4, EEA1, SNRNP200, SNX12, FOXJ3, PPM1B, SERBP1, SH3GLB1, GORASP1, GARRE1, NAA30, ANKRD17, FBXO45, OSBPL2, MED23, ZC3H14, CRNKL1, YTHDF1, AGAP4, BPNT2, NEK9, DYNC1I2,
PITPNB, YWHAG, SPTLC1, TMEM184C, VPS13B, ZNF444, CACTIN, NCKAP1, RAB10, SLC39A9, FBXW11, CEP350, TMED7, UPF3A, RAB14, KLF7, HSD17B12, ZNF512, CLCN3, ZNF507, JKAMP, RMDN3, RNASEH1, RNF111, USP33,
BRD7, FBXO21, VEZT, ACTR10, UBQLN1, ZNF302, GTF2A1, RAB22A, LARS1, ZFAND3, ASAP2, RASSF3, ADO, TTI1, SRRM2, FNBP4, CTTNBP2NL, APMAP, STARD7, RAP2A, CRP, ZNF644, FOXJ2, IPO9, GNPAT,
WDR11, MTMR1, UFSP2, ERBIN, TNPO3, GAPVD1, EIF3J, OCIAD1, FBXL5, ZZZ3, IWS1, PTAR1, EIF4ENIF1, HMBOX1, CAND1, TMEM248, SESN3, UBE2K, GPR107, EDEM3, VPS52, MFAP3, FAM219A, DCTN4, NACC1,
PXYLP1, KIDINS220, LUC7L2, UBQLN2, UBP1, TSLIG3A, XPOT, RDX, ACAD9, AGPAT5, LRRC8A, AHCYL1, C5orf24, ANKFY1, OSTM1, KIAA1191, CSNK1D, SCRN3, PRKAB2, ARID4B, RNF14, EPB41L2, TAB2, KPNA3, FAM168B,
ZRANB2, MON2, DMTF1, NDFIP1, RALA, IPO8, UBE2H, NMD3, DICER1, PHF10, ELP1, MACF1, EVI5, SEL1L, NUP133, SLC25A44, ZFP14, ARFGAP1, ZNF677, MFSD8, CAB39, SPIRE1, HECTD1, GOLM2, UBA3,
PRRC2C
